Organism: Homo sapiens
Source: Harmonizome dataset DGIdb Drug Targets 2026
Set type: drug
Association: protein-drug associations by data aggregation and curation
Measurement: association by data aggregation

Genes (7):
- SLC18A2 (solute carrier family 18 member A2)
- TAAR1 (trace amine associated receptor 1)
- SLC6A3 (solute carrier family 6 member 3)
- ADRA1B (adrenoceptor alpha 1B)
- ADRA1A (adrenoceptor alpha 1A)
- SLC6A2 (solute carrier family 6 member 2)
- CYP2D6 (cytochrome P450 family 2 subfamily D member 6 (gene/pseudogene))

Set: LISDEXAMFETAMINE DIMESYLATE
Link: https://dgidb.org/results?searchType=drug&searchTerms=LISDEXAMFETAMINE DIMESYLATE
